cell fate determination
Arabidopsis thaliana, Gene Ontology annotations

The cellular developmental process involved in cell fate commitment that occurs after cell fate specification, in which a cell is irreversibly committed to a cellular developmental fate which is heritable on cell division.

Identifier: GO:0001709
Parent terms: is a cellular developmental process; part of cell fate commitment
Child terms with annotated genes: stem cell fate determination (1)
Aspect: biological process
Evidence codes: IBA biological aspect of ancestor; IMP mutant phenotype; TAS traceable author statement

Genes annotated directly (6):
- NTT (C2H2-type zinc finger family protein): acts upstream of or within, IMP PMID:25612610
- TPD1 (tapetum determinant 1): acts upstream of or within, IMP PMID:14615601 | involved in, IBA
- HUA1 (floral homeotic protein (HUA1)): acts upstream of or within, TAS PMID:10198637
- LIS (WD-40 repeat family protein / small nuclear ribonucleoprotein Prp4p-like protein): acts upstream of or within, IMP PMID:17326723
- RING1A (RING 1A): involved in, IMP PMID:19097900
- RING1B (RING 1B): involved in, IMP PMID:19097900

Genes annotated directly: involved in, IBA (4):
AT1G05835, AT1G32583, AT4G32090, AT4G32100

Further genes annotated to more specific terms (1):
PDR2
